GO term: THO complex part of transcription export complex
Species: Macaca mulatta
Database: Gene Ontology annotations
Description: The THO complex when it is part of the TREX (TRanscription EXport) complex that is involved in coupling transcription to export of mRNAs to the cytoplasm. In S. cerevisiae, it is composed of four subunits: Hpr1, Tho2, Thp1, and Mft1, while the human complex is composed of 7 subunits.
Identifier: GO:0000445
Synonyms: THO complex part of TREX complex
Parent terms: is a THO complex; part of transcription export complex
Aspect: cellular component
Evidence codes: IBA biological aspect of ancestor; IEA electronic annotation

Genes annotated directly (6):
- THOC5 (THO complex subunit 5): part of, IEA; IBA
- THOC7 (THO complex subunit 7): part of, IEA; IBA
- THOC1 (THO complex subunit 1): part of, IBA; IEA
- THOC3 (THO complex subunit 3): part of, IBA; IEA
- THOC2 (THO complex subunit 2): part of, IBA; IEA
- THOC6 (THO complex subunit 6): part of, IEA
